Organism: Homo sapiens
Source: Harmonizome dataset COSMIC Cell Line Gene Mutation Profiles
Set type: cell line
Association: gene-cell line associations by mutation of gene in cell line
Measurement: gene mutation by data aggregation

Genes (409):
ROS1, ARHGEF16, FCRL3, NLRP1, TRAK2, ITIH2, SAXO6, TBX20, DIAPH1, KSR2, NEMF, CCDC144A, ADPRS, MAP2, NLRP9, SLC22A16, PITRM1, ARRDC1, RGPD4, DOK7, SHPRH, TEX2, NOX4, CDK3, KMT2C,
CCDC137, PRDM11, MARCO, RNF103, MTCL2, USP50, BCAS1, VWDE, MRPL51, CADPS, SMC6, SYT9, PIK3CG, SLC3A1, CDK5RAP3, IL23R, CASP4, CFAP53, BRDT, PXDNL, CENPE, CBX6, TOGARAM1, HPS5, STON1-GTF2A1L,
LRFN5, CFHR4, NUP214, HNRNPCL1, FREM3, PEX3, HLA-DMB, PALM, BTBD8, TRPM4, ZNF534, ROR2, ZNF347, HIRA, FAT2, SLC39A3, SF3B3, NCKAP1, TOM1, COL19A1, ZNF273, IFT81, ITGAM, KIAA1210, ZFAT,
AQP11, LRRTM4, KBTBD4, ZNF548, HMGCL, MLEC, EXO1, KIF20B, PTDSS1, ELMOD1, HEATR1, PEX5L, CPOX, COQ6, TP53, MRPL19, OR2AE1, KIR2DL1, AFF4, CSMD3, FBN2, DCC, OR11L1, ARHGAP39, SLC4A8,
DSG1, TMEM163, NTMT1, R3HDM2, DYNC1H1, JAKMIP1, KRTAP13-1, OSMR, IGFLR1, AMPD3, CNTNAP4, SLC38A5, SHANK2, GPC5, APOBEC4, ZNF230, RAI1, ZNF396, SRPK1, NADK, SP100, DNAH8, TMEM176A, KIAA1755, SLC8A3,
ZNF695, TACC2, MUC4, RASSF3, NRM, PRTG, SLC4A5, CYP4F12, EPB41L4B, GLRA3, COLEC11, GUCY1A1, GIMAP7, EXTL3, AMPH, NLRP4, DPH2, ZFHX4, SIPA1L1, NUP153, NAE1, EPHA5, NCF2, MLX, OR1C1,
HOXB3, ACLY, NUF2, OLFM3, BCORL1, PDCD4, CMIP, TRIM63, LRP6, ABCA5, PCDHGA11, MROH7, ALPK2, SALL3, CNTNAP1, PER2, CTAG2, TPH1, ANO8, LILRB2, NWD1, PHF10, OR6P1, SCFD2, SRSF3,
TRIM13, DARS1, KLK6, NELL1, FAT1, PKNOX2, WDFY4, PMP2, SPHKAP, BTG2, EP300, EPB41L5, TRPC4, FCHSD2, ST6GAL2, PTTG1, STXBP4, HERC2, GABARAPL3, CDH3, SEMA3D, PANX1, EIF3E, TMC2, BCL11A,
OR5M9, TRIM2, NETO1, RELL1, PDZRN4, CHAT, PLEKHG1, TBC1D10C, GLTP, KIF13B, HYCC2, SGCG, OR52B4, OR4C15, ADGRV1, PSMA8, TMEM39A, GALNT13, ABCG5, GRM5, KRT84, MAP10, MTNR1A, DDX19B, USP33,
ATR, HIP1, MUC5AC, PCDHA10, NRP1, FBXL4, KEAP1, HLA-C, NCAPD3, RYR2, ADGRG6, OR52L1, ADAM19, TNRC6B, EPB41L1, FNDC7, CHD9, SH3TC2, JAG1, FOXN2, CNTN3, GRAMD1C, ABCA13, GRID2IP, BCL6,
ZNF729, OR4B1, KIAA1671, CNTLN, KCTD20, TLE2, ABCA7, ANO5, CCT8L2, BACH2, CASS4, PTPN13, KIF11, BFSP1, ARHGAP23, ZNF605, MRPL2, POM121L2, LCT, DNAH7, DOCK9, BMF, LRRC30, ASB2, KLF7,
SYT16, MYH2, TMC8, TFIP11, NUTM2G, L3MBTL4, SLC17A2, WFDC3, TMEM255B, CGNL1, ZNF221, CDHR1, DYSF, ABCC8, OR9G4, TTN, DHX34, ABI3BP, TET1, CNOT12, MAPKAP1, GRIK4, PRUNE2, WDR49, USP6NL,
ACTN2, LRP2, ENPP3, MGA, CDH8, ZFHX3, C4B, MYOD1, SLC25A14, PCLO, AFF3, ZNF638, TRIM56, TSSK6, SELENOI, CATSPERG, LILRA1, IGF2BP1, ATP9A, GHR, ZNF875, CACNG7, PHB1, ANKIB1, TNIK,
SHROOM3, SERPINB4, MCF2, ADGRL3, AFG2A, AMZ1, CCNB3, TMTC1, BMPER, SFXN2, CARD8, C4A, USH2A, PCDHB11, ANKRD12, LAMA2, HEPHL1, RGS22, TSPAN18, CDH16, TENM2, KPTN, CD160, THUMPD2, PCDHA2,
COP1, EHBP1, SLC29A2, DNAJC10, SLC32A1, CHGB, SEC16A, MDC1, PLEKHA1, COL22A1, MYO1F, CNTNAP5, APOB, SCAF8, CCDC148, EIF3F, KCTD3, DCDC2B, PCDHB3, CSMD1, MATN2, IRF4, MORN1, BPNT1, IL17C,
FLG2, DPYD, COL15A1, LRP5L, ZNF804A, EOGT, DOCK10, HOXD4, POFUT1, WNK3, OTOG, GRID2, SLC9C2, RIN3, OR4C6, RYR3, RPRD1A, ASPM, ILF3, NAGK, KCNIP4, PES1, KIF14, SPTBN5, PKM,
MUC16, SIK3, MUC5B, CAPRIN1, NR2C2AP, FLT3, CEP76, RHOA, ZNF700

Gene set: NCI-H2170
